Organism: Mus musculus
Source: Gene Ontology annotations
Aspect: biological process
Evidence codes: ISS sequence or structural similarity

Genes annotated directly (1):
- Dph3 (diphthamine biosynthesis 3): involved in, ISS

Further genes annotated to more specific terms (24):
Agrn, Ddx11, Egf, Eif2b1, Eif2b4, Eif2s1, Foxc1, Gata3, Gpsm1, Hes1, Hipk1, Hipk2, Hipk3, Nvl, Pou4f1, Pou4f2, Rapgef2, Ripor1, Ripor2, Sirt2, Tgfb2, Trim21, Txn1, Usp9x

GO term: positive regulation of binding
Any process that activates or increases the rate or extent of binding, the selective interaction of a molecule with one or more specific sites on another molecule.
Identifier: GO:0051099
Synonyms: up regulation of binding; up-regulation of binding; upregulation of binding
Parent terms: is a positive regulation of molecular function; is a regulation of binding
Child terms with annotated genes: positive regulation of protein binding (5); positive regulation of chromatin binding (1); positive regulation of DNA binding (11); positive regulation of GTP binding (1); negative regulation of guanyl-nucleotide exchange factor activity (6)
